# nuclear membrane

Organism: Candida parapsilosis CDC317
Source: Gene Ontology annotations
Aspect: cellular component
Evidence codes: IEA electronic annotation

Either of the lipid bilayers that surround the nucleus and form the nuclear envelope; excludes the intermembrane space.

Genes annotated directly: located in, IEA (5):
CPAR2_107070, KAR2, CPAR2_202410, CPAR2_403790, CPAR2_805780

Further genes annotated to more specific terms (1):
CPAR2_600670

Identifier: GO:0031965
Parent terms: is a organelle membrane; part of nuclear envelope
Child terms with annotated genes: nuclear inner membrane (1)
